GO0048562 embryonic organ morphogenesis
Rattus norvegicus, miEAA, miRWalk GO mature

microRNAs (7):
rno-miR-124-3p, rno-miR-190a-5p, rno-miR-30a-5p, rno-miR-30c-5p, rno-miR-338-3p, rno-miR-383-5p, rno-miR-494-3p
